ABCD3 (Homo sapiens): relations recorded in curated interaction databases

ABCD3 interacts with ABCD1 (BIND/IntAct/BioGRID/HPRD) [PMID 10551832, 22939629]; ABCD2 (BIND/HPRD) [PMID 10551832]; ACBD5 (BioGRID) [PMID 34079125]; AGPS (BioGRID) [PMID 22939629]; AKAP1 (BioGRID) [PMID 34079125]; ANKRD55 (BioGRID) [PMID 31620119]; ANLN (BioGRID) [PMID 31586073]; AR (BioGRID) [PMID 32814769]; ARF6 (BioGRID) [PMID 34079125]; ARFRP1 (BioGRID) [PMID 35844135]; ARHGEF16 (BioGRID) [PMID 32203420]; ARL1 (BioGRID) [PMID 35844135]; ARL10 (BioGRID) [PMID 35844135]; ARL5A (BioGRID) [PMID 35844135]; ATP2A1 (BioGRID) [PMID 33961781]; ATP2A3 (BioGRID) [PMID 33961781]; ATP2B2 (BioGRID) [PMID 33961781]; ATP6V1C1 (BioGRID) [PMID 22939629]; AURKAIP1 (IntAct/BioGRID) [PMID 29568061]; BAD (IntAct/BioGRID) [PMID 31980649]; BIRC3 (BioGRID) [PMID 30948266]; BRD7 (BioGRID) [PMID 30940648]; BRF2 (IntAct/BioGRID) [PMID 17353931]; BTRC (BioGRID) [PMID 25900982]; C15orf48 (BioGRID) [PMID 27499296].
ABCD3 interacts with C9orf78 (BioGRID) [PMID 35241646]; CALM1 (BioGRID) [PMID 35271311]; CALM2 (BioGRID) [PMID 35271311]; CALM3 (BioGRID) [PMID 35271311]; CBX4 (IntAct/BioGRID) [PMID 27705803]; CCNF (BioGRID) [PMID 33729478, 36114006]; CD274 (BioGRID) [PMID 32941674]; CDC34 (BioGRID) [PMID 29564676]; CDC42 (BioGRID) [PMID 31871319]; CDK9 (BioGRID) [PMID 27684187]; CFTR (IntAct) [PMID 36012204]; CHMP4B (BioGRID) [PMID 31586073]; CIT (BioGRID) [PMID 31586073]; CLK2 (IntAct/BioGRID) [PMID 32707033]; CLN3 (IntAct/BioGRID) [PMID 20562859]; COL6A2 (HPRD) [PMID 12176987]; COQ9 (BioGRID) [PMID 27499296]; COX14 (IntAct/BioGRID) [PMID 29568061]; COX15 (BioGRID) [PMID 32877691]; CRELD1 (BioGRID) [PMID 33961781]; CTDNEP1 (IntAct/BioGRID) [PMID 27880917]; CUL3 (IntAct/BioGRID) [PMID 21145461, 35563538]; CUL4A (BioGRID) [PMID 32235678]; DDR2 (IntAct/BioGRID) [PMID 35384245]; DDRGK1 (BioGRID) [PMID 32807901].
ABCD3 interacts with DEPDC1B (BioGRID) [PMID 32203420]; DHX9 (BioGRID) [PMID 26344197]; DOCK2 (BioGRID) [PMID 32203420]; DOCK3 (IntAct/BioGRID) [PMID 32203420]; DVL2 (BioGRID) [PMID 36398662]; DYRK1A (IntAct/BioGRID) [PMID 23602568]; DYRK1B (IntAct/BioGRID) [PMID 23602568]; ECT2 (BioGRID) [PMID 22990118, 31586073]; EEF2 (BioGRID) [PMID 26344197]; EFTUD2 (BioGRID) [PMID 28515276]; EGFR (BioGRID) [PMID 24797263]; EGLN3 (BioGRID) [PMID 26972000]; EP300 (BioGRID) [PMID 30110629]; EPHA1 (IntAct/BioGRID) [PMID 35384245]; ESR1 (IntAct/BioGRID) [PMID 31527615]; ESR2 (BioGRID) [PMID 29509190]; EXD2 (BioGRID) [PMID 32877691]; FAF2 (IntAct/BioGRID) [PMID 22119785]; FBXO6 (BioGRID) [PMID 32409323]; FBXW7 (BioGRID) [PMID 33658012]; FIS1 (BioGRID) [PMID 32877691]; FKBP8 (BioGRID) [PMID 32877691]; GNAO1 (IntAct) [PMID 32814053]; GOLT1B (IntAct/BioGRID) [PMID 26496610]; GPR182 (BioGRID) [PMID 33961781].
ABCD3 interacts with HAX1 (BioGRID) [PMID 32877691]; HDAC1 (BioGRID) [PMID 34709266]; HDAC6 (BioGRID) [PMID 35676659]; HIF1AN (BioGRID) [PMID 26972000]; HIPK4 (BioGRID) [PMID 23602568]; HRAS (IntAct) [PMID 30194290]; HSD17B11 (BioGRID) [PMID 34079125]; HSD3B7 (BioGRID) [PMID 34079125]; HSPB1 (BioGRID) [PMID 30669930]; INS (BioGRID) [PMID 32457219]; JUN (IntAct) [PMID 25609649]; KDM1A (BioGRID) [PMID 34709266]; KIF14 (BioGRID) [PMID 31586073]; KIF20A (BioGRID) [PMID 31586073]; KIF23 (BioGRID) [PMID 31586073]; KLF15 (IntAct/BioGRID) [PMID 35140242]; KRAS (IntAct/BioGRID) [PMID 26496610, 30194290, 34079125]; KRT18 (BioGRID) [PMID 34079125]; LACC1 (IntAct) [PMID 27478939]; LMAN1 (BioGRID) [PMID 34079125]; LMBR1L (BioGRID) [PMID 31073040]; MALAT1 (BioGRID) [PMID 28973437]; MAPK6 (IntAct/BioGRID) [PMID 26972000]; MARCHF5 (BioGRID) [PMID 32877691, 34747980]; MARCKS (BioGRID) [PMID 34079125].
ABCD3 interacts with MAVS (BioGRID) [PMID 32877691]; MDC1 (BioGRID) [PMID 22990118]; MECOM (BioGRID) [PMID 30462309]; MEST (IntAct/BioGRID) [PMID 17353931]; METTL14 (BioGRID) [PMID 36597993]; MGST3 (IntAct/BioGRID) [PMID 29568061]; MKI67 (IntAct/BioGRID) [PMID 26949251]; MLF2 (IntAct/BioGRID) [PMID 17353931]; MMS19 (BioGRID) [PMID 22678362]; MOV10 (BioGRID) [PMID 22658674]; MPV17 (BioGRID) [PMID 22939629]; MRPL41 (BioGRID) [PMID 22939629]; MTCH1 (BioGRID) [PMID 32877691]; MTCH2 (BioGRID) [PMID 32877691]; MYC (BioGRID) [PMID 29467282, 36424410]; MYH14 (IntAct/BioGRID) [PMID 26496610]; NAA40 (BioGRID) [PMID 33916271]; NDN (IntAct) [PMID 32529326]; NDUFA4 (BioGRID) [PMID 27499296]; NDUFB11 (BioGRID) [PMID 22939629]; NDUFS4 (BioGRID) [PMID 22939629]; NDUFV1 (BioGRID) [PMID 22939629]; NEFM (BioGRID) [PMID 34079125]; NET1 (BioGRID) [PMID 32203420]; NNT (BioGRID) [PMID 22939629].
ABCD3 interacts with NR2C2 (BioGRID) [PMID 30463901]; NRAS (IntAct/BioGRID) [PMID 30194290]; NTRK1 (BioGRID) [PMID 25921289]; NUP155 (BioGRID) [PMID 34079125]; NXF1 (BioGRID) [PMID 22658674]; OBSL1 (BioGRID) [PMID 24711643]; OCIAD1 (BioGRID) [PMID 27499296, 32877691]; PABIR3 (IntAct) [PMID 32814053]; PBXIP1 (BioGRID) [PMID 33961781]; PCM1 (IntAct/BioGRID) [PMID 26638075]; PDHA1 (IntAct/BioGRID) [PMID 29128334]; PELO (IntAct/BioGRID) [PMID 17353931]; PEX14 (IntAct/BioGRID) [PMID 21525035, 34079125]; PEX19 (BIND/IntAct/BioGRID/HPRD) [PMID 10704444, 10777694, 11453642, 11883941, 14709540, 21102411]; PEX3 (BioGRID) [PMID 22939629, 34079125, 35271311]; PGRMC1 (IntAct/BioGRID) [PMID 17353931]; PHF21A (BioGRID) [PMID 34709266]; PHGDH (BioGRID) [PMID 36147463]; PHYH (IntAct) [PMID 17353931]; PIM3 (IntAct/BioGRID) [PMID 32707033]; PLEKHA4 (BioGRID) [PMID 31091453]; PLGRKT (IntAct) [PMID 29568061]; PRC1 (BioGRID) [PMID 31586073]; PRKD1 (IntAct/BioGRID) [PMID 31980649]; PRKN (BioGRID) [PMID 35256949, 35509820].
ABCD3 interacts with PSMA1 (BioGRID) [PMID 21988832]; PSMD14 (BioGRID) [PMID 30745168]; PTP4A3 (IntAct/BioGRID) [PMID 17353931]; PTPN1 (IntAct/BioGRID) [PMID 26496610, 27432908, 28675297, 32877691]; PTRH2 (BioGRID) [PMID 29568061]; PXMP2 (BioGRID) [PMID 34079125]; PYHIN1 (BioGRID) [PMID 28077445]; RAB11A (BioGRID) [PMID 34079125]; RAB2A (BioGRID) [PMID 34079125, 35271311]; RAB35 (BioGRID) [PMID 34079125]; RAB3B (BioGRID) [PMID 34079125]; RAB4A (BioGRID) [PMID 34079125]; RAB5A (IntAct/BioGRID) [PMID 29568061, 34079125]; RAB5C (BioGRID) [PMID 34079125]; RAB5IF (IntAct/BioGRID) [PMID 17353931]; RAB7A (IntAct/BioGRID) [PMID 26496610, 34432599]; RAB9A (IntAct/BioGRID) [PMID 29568061, 34079125]; RAC2 (BioGRID) [PMID 31871319]; RAC3 (BioGRID) [PMID 31871319]; RAF1 (IntAct/BioGRID) [PMID 31980649]; RANBP9 (BioGRID) [PMID 35833506]; RECQL4 (BioGRID) [PMID 29229926]; RET (BioGRID) [PMID 26638075]; RETREG2 (IntAct/BioGRID) [PMID 26496610]; RHOA (BioGRID) [PMID 31871319].
ABCD3 interacts with RHOC (BioGRID) [PMID 31871319]; RHOD (BioGRID) [PMID 31871319]; RHOG (BioGRID) [PMID 31871319]; RHOH (BioGRID) [PMID 31871319]; RHOT2 (BioGRID) [PMID 32877691]; RIPK4 (IntAct/BioGRID) [PMID 26972000]; RMDN3 (BioGRID) [PMID 32877691]; RND2 (BioGRID) [PMID 31871319]; RNF113A (BioGRID) [PMID 35819319]; RNF123 (BioGRID) [PMID 29676528]; RNF2 (BioGRID) [PMID 24457600]; RNF4 (BioGRID) [PMID 29180619]; RTRAF (IntAct) [PMID 24608264]; RUFY1 (BioGRID) [PMID 36282215]; RYBP (IntAct) [PMID 34316702]; SAE1 (BioGRID) [PMID 35271311]; SCARB2 (IntAct/BioGRID) [PMID 30833792]; SCN3B (BioGRID) [PMID 33961781]; SEC61B (BioGRID) [PMID 34079125]; SEC63 (BioGRID) [PMID 33957083]; SFXN1 (BioGRID) [PMID 34079125]; SIRT6 (BioGRID) [PMID 34244565]; SLC16A11 (IntAct) [PMID 28666119]; SLC25A46 (BioGRID) [PMID 32877691]; SLC39A4 (BioGRID) [PMID 26186194, 33961781].
ABCD3 interacts with SNAI1 (BioGRID) [PMID 29331416]; SNCA (BioGRID) [PMID 36634849]; SOX2 (BioGRID) [PMID 34732716]; SOX4 (IntAct/BioGRID) [PMID 35140242]; SP1 (IntAct/BioGRID) [PMID 35140242]; SP7 (IntAct/BioGRID) [PMID 35140242]; SPRTN (BioGRID) [PMID 33567341]; STARD8 (BioGRID) [PMID 32203420]; STAU1 (BioGRID) [PMID 30948266]; STIP1 (BioGRID) [PMID 33239621]; STOM (IntAct/BioGRID) [PMID 27173435]; SUB1 (IntAct) [PMID 32814053]; SURF1 (BioGRID) [PMID 22939629]; SYNJ2BP (BioGRID) [PMID 22939629]; TAP1 (BioGRID) [PMID 22939629]; TFCP2 (BioGRID) [PMID 31501420]; TFDP1 (IntAct/BioGRID) [PMID 27705803]; TIMMDC1 (BioGRID) [PMID 22939629]; TIPARP (BioGRID) [PMID 35439318]; TMEM41B (BioGRID) [PMID 30352685]; TMEM63B (IntAct/BioGRID) [PMID 26496610]; TMEM67 (IntAct/BioGRID) [PMID 26638075]; TMT1A (BioGRID) [PMID 34079125]; TNIP1 (BioGRID) [PMID 36898370]; TOMM20 (IntAct/BioGRID) [PMID 29568061].
ABCD3 interacts with TOMM22 (IntAct/BioGRID) [PMID 29568061]; TOMM40 (BioGRID) [PMID 22939629]; TPTE (BioGRID) [PMID 27432908]; TRIM25 (BioGRID) [PMID 29117863]; TRIM28 (BioGRID) [PMID 29955894]; TRIM37 (BioGRID) [PMID 33194618]; TRIM67 (BioGRID) [PMID 36215168]; TUFT1 (IntAct/BioGRID) [PMID 21988832]; UBA1 (BioGRID) [PMID 35271311]; UBE2A (BioGRID) [PMID 28031328]; UBQLN2 (BioGRID) [PMID 33277362]; UFL1 (BioGRID) [PMID 32807901]; UNK (BioGRID) [PMID 25737280]; USP11 (BioGRID) [PMID 33567341, 36490346]; USP32 (IntAct/BioGRID) [PMID 19615732]; USP50 (IntAct/BioGRID) [PMID 19615732]; VAPA (IntAct/BioGRID) [PMID 26496610]; VAV1 (IntAct/BioGRID) [PMID 32203420]; YAP1 (BioGRID) [PMID 31501420]; ZBTB2 (BioGRID) [PMID 33301849]; ZFPL1 (BioGRID) [PMID 34079125]; ZNF454 (BioGRID) [PMID 22939629]; ZNF746 (BioGRID) [PMID 25315684]; ZRANB1 (BioGRID) [PMID 35944360].